Gene set: mmu-miR-1843a-5p
Species: Mus musculus
Database: Enrichr library miRTarBase 2017
Set type: experimentally supported targets of a microRNA
Resource: http://mirtarbase.mbc.nctu.edu.tw/

Genes (17):
- ACSM2A
- Ap3s2 (adaptor-related protein complex 3, sigma 2 subunit)
- Capzb (capping actin protein of muscle Z-line subunit beta)
- Chek1 (checkpoint kinase 1)
- Dnajc27 (DnaJ heat shock protein family (Hsp40) member C27)
- Gjc3 (gap junction protein, gamma 3)
- Gla (galactosidase, alpha)
- Itpripl1 (inositol 1,4,5-triphosphate receptor interacting protein-like 1)
- Lrch3 (leucine-rich repeats and calponin homology (CH) domain containing 3)
- Pi15 (peptidase inhibitor 15)
- Prlr (prolactin receptor)
- Rnf169 (ring finger protein 169)
- Stx17 (syntaxin 17)
- Tmlhe (trimethyllysine hydroxylase, epsilon)
- Tnrc6a (trinucleotide repeat containing 6a)
- Zfp488 (zinc finger protein 488)
- ZNF567
